# cerebral cortex cell migration

Organism: Homo sapiens
Source: Gene Ontology annotations
Aspect: biological process
Evidence codes: IEA electronic annotation; IMP mutant phenotype; ISS sequence or structural similarity

The orderly movement of cells from one site to another in the cerebral cortex.

Genes annotated directly (5):
- DIXDC1 (DIX domain containing 1): involved in, IEA
- EFHC1 (EF-hand domain containing 1): involved in, IMP PMID:22926142
- FGF13 (fibroblast growth factor 13): involved in, ISS; IEA
- HTR6 (5-hydroxytryptamine receptor 6): involved in, ISS; IEA
- PEX13 (peroxisomal biogenesis factor 13): involved in, ISS

Further genes annotated to more specific terms (25):
ADAT2, ADAT3, ADGRG1, CDK5R1, COL3A1, DAB1, DAB2IP, DISC1, LAMB1, LHX6, LRP8, MBOAT7, NDEL1, P2RY12, PAFAH1B1, RELN, ROBO1, RTN4, SLIT2, SOCS7, SRGAP2, SRGAP2C, SUN1, SUN2, ZMIZ1

Identifier: GO:0021795
Parent terms: is a telencephalon cell migration; part of cerebral cortex development
Child terms with annotated genes: cerebral cortex radially oriented cell migration (24); cerebral cortex tangential migration (4)
